Gene list: Lactate dehydrogenase deficiency
Species: Homo sapiens
Database: Enrichr library Rare Diseases AutoRIF ARCHS4 Predictions
Set type: genes associated with a disease
Resource: https://amp.pharm.mssm.edu/geneshot/

Genes (200):
NPC2, ICAM1, FURIN, SQOR, CTSZ, OSGIN1, APOC4-APOC2, MAT1A, SIRPA, SERPINA1, CTSL, F2, EPHX1, AFM, CTSA, ARHGEF10L, CAPG, PFKFB3, SLC15A3, IFI30, SLC22A1, LAP3, NPL, PAH, TNFAIP2,
NR1I2, PC, RAB20, TNFRSF1B, SERPINC1, ABCD1, SLCO1B1, TICAM1, PILRA, MTND4P20, MBL2, ESRRA, CCR5, STAB1, NFKB2, LACTB, LILRB4, APOA5, CD163, APOC1, ANGPTL3, CCRL2, HAO1, SQSTM1, F11,
TPCN1, APOC2, CYP27A1, NUCB1, INSIG1, CXCL16, FLVCR2, IRAK2, SIGLEC1, F7, CREG1, UGT2B7, C8A, C3AR1, CFHR5, AGXT, GRN, ALAS1, ARG1, FGL1, SLC38A3, SELENOP, SDF4, ASL, NAGLU,
GYS2, SAA4, FGA, BCL3, CYP2C9, LDHD, C1QA, PSAP, MAN2B1, FTH1, CFB, CSF1R, C4BPA, ORM2, RP5-966M1.6, ALDH4A1, CPB2, RILP, LHFPL2, FGB, ABCG8, TMBIM1, ASGR2, ACP2, PPIF,
HPX, ACADVL, XXBAC-BPG116M5.17, CTSD, ACP5, ITIH3, C1QC, CD68, TPP1, OGFR, AMBP, NINJ1, SDS, TOM1, PXDC1, AMPD3, SLC25A47, RAB5C, GPR84, IFNGR2, CHMP4B, SPSB1, RELB, PIM3, SEC16B,
POR, SPHK1, C2, OGDH, LILRB2, FTL, SLC2A2, EHD1, HGD, ACSL1, PLAUR, HGFAC, FTCD, UGT1A4, HSD17B6, TDO2, MMP19, GRINA, ZC3H12A, ACSM5, SLC66A2, SERPINF2, PLEKHO2, C4A, GAA,
ARHGAP31, IER3, GLYCTK, CYP2C8, SRC, ACOX2, HPD, TNIP1, C3P1, C4B, CEBPB, RNF19B, HEXB, MGAT1, ITIH1, ADH1A, CFHR3, C9, TMEM127, CYP2E1, F9, HPR, PLEKHM2, SLCO2B1, RXRA,
ORM1, FCGRT, LAMP1, ITIH4, RAB7B, CTSB, HP, VSIG4, PLG, MAP2K3, CYP4A11, DPYS, GJB1, EMILIN2, LGMN, NR1H3, MAPKAPK2, APOH, TRIP10, C8B, UROC1, MSC, PROC, MOB3C, IL13RA1
